Gene set: hsa-miR-449c
Species: Homo sapiens
Database: Harmonizome dataset TargetScan Predicted Conserved microRNA Targets
Link: http://www.targetscan.org/cgi-bin/targetscan/vert_70/targetscan.cgi?mirg=hsa-miR-449c
Set type: microRNA
Association: target gene-microRNA associations predicted using conserved miRNA seed sequences
Measurement: association by computational motif search

Genes (424):
PFKFB1 CD40LG CYRIB ZZZ3 MORN4 PTPRG ACTL6A ELMOD1 TLR7 KCTD16 DNM1L CCNG1 MYF5 PHF6 SOX6 RAP1GAP2 TAOK1 YWHAZ TRIM2 DMRTC1 DMRTC1B ANKS1B MAT2A PRKAA2 TRAPPC6B
ZBTB10 PALM2AKAP2 VAMP3 FOXJ2 HOXB8 MET PAPOLA CNTNAP1 ADD2 GPRIN3 MBP ASCL1 ARNT2 ZNF48 JAZF1 MARVELD2 TMEM181 STK38L SRGAP1 MAPK1IP1L CBX5 GAS1 FGF18 MPHOSPH8 ARID1B
BRPF1 ANKRD12 PTP4A2 GRM1 SLC29A1 ANK2 RAB14 PLAGL1 RBM24 PIK3C2A MAPK10 CREB1 PHACTR1 COL12A1 NOTCH1 REPS2 LLGL2 THAP12 MYC CTNND2 USP15 ZNF148 NEUROD1 THSD7B MIMS1
NDC1 STK39 HTR2C HOXC8 PLEKHA1 MYB SAP30L APH1A TENM1 MAPK4 ZMPSTE24 ACADVL QDPR PPP1R12A GTF3C2 ETS1 MID2 JAKMIP1 TESK1 AP1S2 TXLNG ATMIN NKX3-1 DHX40 MIER2
ELAVL2 RAP1GAP PAPOLG NETO1 MOSPD1 ADORA2A MED13 PUM1 CAPN6 RBM23 CACNA1A YIPF2 DNALI1 RIMBP2 DLL1 IQGAP2 NR4A2 ZNRF3 TMEM87A PAXBP1 SPEN ADAMTS9 ISG20L2 ARRDC3 UBE2W
YTHDF1 NRF1 FAM219B DGKI GABPA PDGFRA TOX MLLT3 ACVR1C MARCHF5 SYT1 GNG10 DIP2C SOX4 RANBP17 PPP6R2 DNAJC25-GNG10 CALD1 WASF1 STK4 CDK14 RALA PSMD5 DAAM1 ITSN1
FKBP1B GPR158 MAGI1 ARL5B FAM219A TFRC ERLIN1 SYNGR1 CASKIN2 NRN1 MYCN KCNE5 ADGRL2 ABRAXAS2 CNNM3 ERGIC1 CELF2 SEC31B EGR2 ACSL1 MIDEAS FBXO45 ATP1B3 AP3M1 AMER1
FOXP1 ZMYND11 ETV6 POU2F1 BCAS1 CDKL2 AFDN ATAD2B HELZ RALGPS2 POU4F1 LRRC7 GRHL1 MYH9 PRLR XKR6 STIM2 MARCHF6 RANBP3 FAM114A1 TPBG YAF2 CFAP418 IRF6 ACTR1A
UHRF2 RIMS1 LMAN2L ZNF207 BACE1 AHCYL2 ATG7 NDRG1 LITAF TMCC3 SV2A MIGA2 STIM1 APPL1 GK5 CALN1 ST18 TRAFD1 RASGRP4 SKP1 INPPL1 ARHGEF10L SPOCK2 SLC7A8 SIRT5
HS3ST3B1 EVI5L ARID2 MTDH NFYA CGGBP1 CPA4 SENP3 STRBP CELSR3 KCNK3 KCNH1 CORIN MTUS2 WIPF3 LRP6 IKBKE IGDCC4 SPTBN2 KLHL29 DLGAP1 OCRL RDH5 DUSP3 TMEM132B
SHISA6 NUP58 ASPHD2 NFIX FRMD4A NEURL1B RBFOX2 LPIN3 UBE2Q1 SIRT6 RAE1 DLG1 CALCR THSD7A PURB ARHGAP1 ZMYM3 GAS7 FAT2 EML6 ESRRA MRPL52 BTG2 ABCC1 HNF1A
ANK3 NALF2 GRID1 UBE2L3 PGAP4 ZNF282 ELAVL1 KCNA1 PHACTR4 TAF9B NAV3 TARBP2 MTMR9 CNTNAP5 GATAD2A DSEL ORAI3 PPP1R10 PDS5A ALCAM RPS6KA4 MLLT1 PPP3CA ZNF398 TMEM97
SPSB4 SPEG SCN3A ADAM22 LINGO1 SPARC MAP1A CRTC1 EDARADD RIC8B DENND1B MARCKSL1 CERS2 LPP AGTRAP HDAC4 RET CDC37 PDE4D AP1B1 FOSL2 SMAD2 PARD6B SIX3 NFAT5
SETD7 RNF4 MAP4K4 KIAA0753 NAPEPLD SPTB RNF8 SSH2 GPR173 SC5D THRB MYADM SYNC MBLAC2 PGRMC2 MYRIP DCAF7 TFDP2 TBC1D12 TBC1D30 TMEM151B TCF12 SGSM2 UBR7 MTCL1
PDE7B SLC25A36 ASB1 KLHL24 SDHC GLCE NOTCH2 XIAP RAB9B ANKRD52 CNOT6L B4GALT2 ZBTB34 EFNB1 CELF3 MSI1 FBXO41 PPARGC1B RICTOR RNF41 ZC3H12B USP46 PLEKHM3 VAMP2 TLK1
HYCC2 PEAK1 CDK6 JARID2 ZNF346 NCOR2 CNOT6 ILDR2 POFUT1 FMN1 PGAP1 PRR3 PDE4B VPS37D STN1 MTF1 NAA50 ST8SIA3 VCL CTDSP2 MAPK1 AAK1 RTL6 ATXN7L3 ANTXR2
ARK2C RNF144B ARHGEF12 NEXMIF NAV1 ESS2 PTAR1 GIGYF1 EIF4E3 NSD1 LIMD1 BMPR2 TMOD2 RANBP10 GRIP2 CACNA2D2 FOXN3 PAPPA KLF12 PEG10 CREB5 UCK2 NDST1 SHISA7
